ZNF160 (zinc finger protein 160)
Homo sapiens, DoRothEA, low-confidence levels D and E

Confidence scale: A (highest, curated) to E (lowest, predicted from motifs or co-expression)

Confidence E, negative mode of regulation (1):
TLR4

Confidence E, positive mode of regulation (201):
ABCD4, ACER2, AFDN, AGO4, ANKHD1, ANKRD10, ARGLU1, ARHGAP17, ARHGAP29, ARHGEF7, ASB14, ATG12, ATG14, ATXN2, ATXN3, AVL9, BAZ2B, BBS4, BRAF, BRWD1, C12orf76, CCNT2, CDK17, CEP290, CEP44,
CEP95, CFAP69, CFLAR, CHIC1, CLCN6, CLEC2B, CNOT2, CRAMP1, CRBN, CSAD, CTDSPL2, DCAF5, DCUN1D4, DDX17, DDX39B, DDX47, DELE1, DMTF1, DNAAF9, DOCK5, DYNC2I1, ELF2, ENDOG, ERCC3, ERICH1,
FAM76B, FBXL20, FLCN, FMR1, FNBP4, FOXJ3, FYRD1, GATAD1, GATAD2B, GOLGA8S, GPCPD1, H2BC15, HMBOX1, HNRNPDL, HNRNPH3, HYCC2, INTU, ITSN2, KANSL3, KATNBL1, KDM3A, KEAP1, KIAA1328, KMT2E, LMBR1L,
LRCH3, LRIG2, LRP2BP, LRRC37B, LRRC70, LUC7L3, MAP3K3, MATR3, MAU2, MBTD1, MDH2, MDM4, MON2, MRRF, MTF2, MTR, N4BP2L1, N4BP2L2, NAPB, NKTR, NPHP3, NPIPB3, NPIPB5, NR2C1, NR2C2,
NRBP2, NUMB, ODF2L, OGA, PABIR3, PAN3, PARP6, PDE8A, PEAK1, PHC3, PHF3, PHIP, PIAS2, PIGG, PLEKHH2, PNISR, POFUT2, POGZ, POLK, PPFIBP1, PRPF39, PTCD3, RAPGEF5, RASA2, RBM5,
RBM6, RBMS2, RBPJ, RIMKLB, RLF, RPAIN, RUFY2, RUFY3, SAC3D1, SEC61A2, SENP5, SENP6, SENP7, SETD5, SFI1, SIN3B, SLC25A27, SLC25A29, SLC61A1, SP140L, SPATA6L, SRRM1, SRSF5, SS18L1, STAT6,
STRADA, SUN1, THOC1, TRIM52, TTC14, TTC17, TUBB4B, TUBE1, TUT4, U2AF1, UACA, UBE2V1, UBR2, USP48, USP49, VEZT, WDPCP, WDR33, WDR37, WSB1, ZBTB25, ZC3H6, ZCCHC8, ZDHHC17, ZKSCAN8,
ZMYM2, ZMYM5, ZNF141, ZNF224, ZNF226, ZNF26, ZNF280C, ZNF292, ZNF333, ZNF347, ZNF397, ZNF451, ZNF484, ZNF496, ZNF506, ZNF529, ZNF548, ZNF638, ZNF655, ZNF665, ZNF700, ZNF791, ZNF83, ZNF84, ZNF841,
ZNF875
